decreased sulfate import
Schizosaccharomyces pombe, PomBase single-locus phenotype annotations

A cellular process phenotype observed in the vegetative growth phase of the life cycle in which the import of sulfate ions into the cell occurs to a lower extent than normal.

Identifier: FYPO:0002751
Synonyms: decreased sulfate import across plasma membrane; decreased sulfate import during vegetative growth; decreased sulfate import into cell; decreased sulfate ion import; decreased sulfate uptake; decreased sulphate import
Parent terms: is a abnormal sulfate import

Genes whose perturbation gives this phenotype (1):
- sua1 (sulfate adenylyltransferase): sua1-SeR-2 (unknown, Not assayed or wild type, Substance quantification) PMID:14723223
